# DNA-(abasic site) binding

Organism: Aspergillus nidulans FGSC A4
Source: Gene Ontology annotations
Aspect: molecular function
Evidence codes: IBA biological aspect of ancestor

Binding to a DNA site that has neither a purine nor a pyrimidine base. Apurinic sites can form spontaneously or when DNA glycosylase removes a damaged base.

Genes annotated directly (1):
- ANIA_04161 (SOS response-associated peptidase): enables, IBA

Identifier: GO:0140431
Synonyms: DNA AP site binding; DNA-(apurinic site/apyrimidinic site) binding
Parent terms: is a damaged DNA binding
